KRT35
Homo sapiens, Harmonizome dataset Pathway Commons Protein-Protein Interactions

keratin 35, type I. The protein encoded by this gene is a member of the keratin gene family. This type I hair keratin is an acidic protein which heterodimerizes with type II keratins to form hair and nails. The type I hair keratins are clustered in a region of chromosome 17q12-q21 and have the same direction of transcription. [provided by RefSeq, Jul 2008] (NCBI Entrez Gene Database, 3886)

Link: http://www.ncbi.nlm.nih.gov/gene/3886
Set type: interacting protein
Association: protein-protein associations from low-throughput or high-throughput protein-protein interaction data
Measurement: association by data aggregation

Genes (473):
POLR2E, SNRPD1, NAP1L4, RPS16, RPL13, ACAT1, HNRNPA2B1, PRPF19, MOV10, RPL13A, HNRNPAB, NDUFAF3, RPS19, FUS, HNRNPA0, RCBTB1, DPF2, VIM, ATG16L1, KRT78, DLG3, TUFM, KRT6C, EEF1A2, CCT3,
HNRNPDL, MAP1B, CALR, PRDX1, HSPE1, TXN, KRT85, RPS6, DUT, SRSF10, EEF1A1, SMARCC1, GABARAP, RPL22, RPS10, WDR62, TSR2, RPL35A, RPS13, NFKB1, GDI2, GYG1, NUP88, SPTBN1, DDX5,
ILF3, NCBP1, RPL23A, HSPD1, HNRNPH3, SRSF11, RPL10, MCCC2, GRB2, KRT13, RPTN, RPL15, SFPQ, CCT6A, RCN2, HNRNPH1, PRDX2, CHTOP, KRT80, HSP90AB1, YBX3, RPL11, RFC2, WBP2, CLTC,
RAB24, RPL5, STRAP, DSP, ACTB, RPL27, RTCB, DHX30, PPIA, YWHAZ, HNRNPU, TARDBP, SYNCRIP, CSTA, DSG1, PRDX3, HSPA1L, RPL24, GUCY2F, HNRNPK, SNRPF, PYGL, LYAR, GNAI3, PRDX6,
PLOD3, LUC7L2, SNRPB, PPP3CB, PKM, EEF1G, RPL8, UBA52, LGALS3BP, TIAL1, UNC80, SNRNP27, HSD17B10, KRT27, EIF4A1, DAZAP1, AGO2, G3BP2, KRT31, RAB11FIP5, TAF15, EPS15, RBMXL2, KRT24, FTO,
GPC6, HSPA9, SNRPG, CDC25B, DHX9, PDCD6, RPL4, KHSRP, SF3B4, RPS2, TUBB1, RPL14, SPTAN1, DLST, SMARCC2, TCP1, UBC, EPRS1, RPLP0, BAG5, ATG4B, TUBB, CPSF6, AGL, SRSF1,
DAP3, ALB, LARP1, PABPN1, GARS1, AAMP, RPS8, RPL34, EIF2AK2, TUBB4B, RPS3, TBC1D2B, CLPB, RPS24, NUCLEOLIN, ARG1, ATP5F1B, CCT7, RBM39, DSG4, XRN2, HSPA4, SRSF2, SPTLC2, ENO1,
NUP210, RPS23, RBBP4, SUPT5H, SMC1A, PCMT1, CUL3, SLC25A12, RANBP2, RPL18, DOK7, H2BC21, YWHAG, KRT36, HSPA5, TUBA4A, ENO2, RPL10L, USP15, SLC25A5, TGM3, RPLP2, RRP1, RPL21, ATP5MK,
TMEM160, FAU, RPS18, RPS20, MARS1, DDX3X, GRWD1, PDIA6, PFN1, NOM1, SNRPE, XRCC6, KRT6A, PPP2R1A, DOK1, RPL23, PACS1, MPP2, GM2A, RPS17, GAPDH, CKAP4, CAD, SRSF4, WDR5,
BCL2L2-PABPN1, KRT33B, HNRNPR, RPL10A, RPLP1, RPS15A, HNRNPF, HNRNPUL1, YAE1, PFN2, NSF, RBM34, SNRPD3, HNRNPA1, RPS4X, PPP1CC, THOC6, AAK1, EBNA1BP2, U2AF2, DNAJC10, PURA, SMARCA4, PRKDC, PHGDH,
RPL31, LRRC15, NPM1, RPS5, SRSF3, KRT75, MDH2, KRT14, H1-2, RPL7, MIF, TMC1, KRT82, HSPBP1, RPS9, EEF1B2, HNRNPH2, KRT5, NBR1, CARM1, STBD1, XRCC5, SEC24C, TTC4, SMARCB1,
VSIG8, PWP1, EFTUD2, TOP1, RBM4B, KRT10, GSTP1, JUP, KRT76, KRT16, ACTBL2, CCT2, HSPA8, KYAT3, KRT71, KRT9, SNRPD2, SRSF5, PDXK, SERBP1, PRDX4, EEF2, TRIM21, SRSF7, DGAT2L7P,
RFC1, RPL3, EXOSC3, SSB, HSPA6, HNRNPC, FTSJ3, ATG7, SQSTM1, H4C6, PSPC1, CDC5L, MYBBP1A, CLTCL1, NAP1L1, HADHB, HNRNPA3, GTPBP4, HSPB1, KRT6B, PDIA3, CTSA, STIP1, HADHA, RAB5C,
WDR45, HYOU1, YWHAE, PHB1, RPS11, TFG, EWSR1, SERPINB3, SNRNP70, PRPF6, HSPA1B, AZGP1, IPO5, ANKFY1, AHSA1, GABARAPL2, ANK2, NEDD4, P4HB, C18orf32, PAIP2, CTPS1, ATG2A, SSBP1, ELAVL1,
H2AC4, PEBP1, NOP2, SEC23B, DDX17, CDSN, TRA2A, RSL1D1, WDR77, KARS1, DHX36, TGM1, MTPN, TRIM45, HNRNPL, IMPDH2, RPL36, TUT4, DHX15, FLG2, RPL6, U2AF1, STRBP, PHB2, CAPZB,
RPL19, PUF60, ZNF638, KRT77, KRT1, ACTA2, SERPINH1, PABPC1, TRIM28, ALDH3A2, NUDT1, G3BP1, SLC25A3, HNRNPD, IGF2BP1, RO60, PKP1, SEC61B, RFC4, PABPC4, H2BC13, RPL12, C1QBP, DNAJA1, SEC23A,
PRKCI, HNRNPM, RANBP6, RPL30, ILF2, SNRPC, NOC3L, PLRG1, RPS25, PAICS, RAB1A, PLOD1, GFAP, ATG3, EIF3I, TNRC6B, ATP5F1A, SNRNP200, NEK9, DYNC1LI1, RAE1, PRMT1, PRPF38B, IRGQ, HSP90AA2P,
NUDT21, IGF2BP3, GDI1, CANX, HSPA7, HSPA4L, PTBP1, RPS7, HSPH1, LANCL1, ATP6V1G2, TUBA1C, ALYREF, DDX21, RPL7A, AGO1, GPI, TRAP1, H1-10, SNRPA, PRPH, UBA5, CKB, NIPSNAP2, TTBK2,
HSP90B1, DDX1, SDHA, YBX1, DDX24, KRT3, KRT2, ATG2B, MATR3, GTF3C3, TIA1, RTRAF, NIPSNAP1, SSR4, HACD3, HSP90AA1, S100A9, AURKA, RPL28, KEAP1, TSLIG3A, LIN7A, RBM28
